Charcot-Marie-Tooth disease type 2I
Xenopus laevis, Alliance of Genome Resources disease annotations

A Charcot-Marie-Tooth disease type 2 that has material basis in heterozygous mutation in the myelin protein-zero gene (MPZ) on chromosome 1q23.

Identifier: DOID:0110158
Synonyms: Charcot-Marie-Tooth disease, axonal, autosomal dominant, type 2I; Charcot-Marie-Tooth disease, axonal, type 2I; Charcot-Marie-Tooth neuropathy, axonal, type 2I; Charcot-Marie-Tooth neuropathy, type 2I; CMT 2I; CMT2I
Parent terms: is a Charcot-Marie-Tooth disease type 2; is a autosomal dominant disease
Evidence codes: IEA electronic annotation

Associated genes (2):
- mpz.L (myelin protein zero L homeolog): implicated via orthology, IEA based on MPZ (Hsa)
- mpz.S (myelin protein zero S homeolog): implicated via orthology, IEA based on MPZ (Hsa)
